Organism: Homo sapiens
Source: Enrichr library Rummagene signatures
Set type: gene sets mined from supplementary tables of open-access papers
Resource: https://rummagene.com/

Labelled up (103):
MMD, TPH1, MALL, MAP3K1, AMMECR1, BMP2, SPRY2, DCBLD2, PLEK2, HKDC1, C3AR1, RBP4, PSMB8, CDADC1, PRKG2, TFPI, GLRX, CFB, BTBD3, ADAMDEC1, TNFRSF1B, STRN, ANXA10, TSPAN7, TSPAN1,
SDCCAG8, EPHB2, ITGA2, CROT, ATG10, CBL, ADAM8, GADD45G, TRIB1, RBM4, BIRC3, ETV5, ARG1, FUCA1, PEG3, GPNMB, BPGM, NRP1, MAP7, USH1C, CTSS, CAB39L, KLF4, SLPI, ETS1,
YRDC, LY96, TRIB2, KCNN4, NR1H4, LAPTM5, TMEM176A, ANGPTL4, ERO1A, ITGB2, ADAM17, PTCD2, SEMA3B, EMP1, SCG3, TOR1AIP2, SOX9, ACE, CXCL10, CPE, PIGR, TMEM176B, F2RL1, CBR4, CCND2,
TNFAIP3, LCP1, USP12, ID2, AKT2, JUP, PPP1R15A, PLAUR, DNMBP, CBX8, FBXO4, MTMR10, EVI5, ETV4, TSPAN13, SPP1, WDR33, IRF8, RABGAP1L, NIN, GALNT3, LIF, PTBP2, HBEGF, DUSP6,
CSF2RA, BTC, CCL20

Gene list: PMC6042247-NIHMS966841-supplement-Sup Table 2.xlsx-HALLMARK KRAS SIGNALING UP xls-PROBE
Study: PMC6042247
